Organism: Homo sapiens
Source: Harmonizome dataset WikiPathways Pathways 2024
Set type: pathway
Association: protein-pathway associations from curated pathways
Measurement: association by literature curation

Genes (24):
FOXO1, SRC, RPS6, RAF1, EIF4EBP1, PRKACA, RPS6KB2, CREB1, MAPK1, TSC2, MAPK3, GRK6, AKT1, RPS6KB1, MTOR, RHEB, H3-4, APPL1, MAPK14, FSHR, PRKCA, SGK1, FSHB, CGA

Set: Follicle stimulating hormone FSH signaling
Link: https://www.wikipathways.org/pathways/WP2035.html
